adherens junction (GO:0005912)
Mus musculus, miEAA, GO Annotations indirect mature

microRNAs (251):
mmu-miR-466b-5p, mmu-miR-302a-3p, mmu-miR-1943-5p, mmu-miR-297a-5p, mmu-miR-290a-5p, mmu-miR-5098, mmu-miR-544-3p, mmu-miR-1958, mmu-miR-122-5p, mmu-miR-3112-5p, mmu-miR-129-2-3p, mmu-let-7f-5p, mmu-miR-1927, mmu-miR-1948-3p, mmu-let-7b-5p, mmu-miR-466h-3p, mmu-miR-669f-3p, mmu-miR-568, mmu-miR-338-3p, mmu-miR-324-3p, mmu-miR-1197-3p, mmu-miR-10a-5p, mmu-miR-15a-5p, mmu-miR-3061-3p, mmu-miR-125b-5p,
mmu-miR-34a-3p, mmu-miR-410-3p, mmu-let-7i-5p, mmu-miR-369-3p, mmu-miR-762, mmu-miR-1981-5p, mmu-miR-146a-5p, mmu-miR-297c-5p, mmu-miR-466i-5p, mmu-miR-709, mmu-miR-592-5p, mmu-miR-181b-5p, mmu-miR-1192, mmu-miR-374b-5p, mmu-miR-425-5p, mmu-miR-3087-3p, mmu-miR-590-3p, mmu-miR-532-5p, mmu-miR-302c-3p, mmu-miR-204-5p, mmu-miR-208a-5p, mmu-miR-329-3p, mmu-miR-20a-5p, mmu-miR-34a-5p, mmu-miR-466m-3p,
mmu-miR-24-3p, mmu-miR-802-5p, mmu-miR-546, mmu-miR-1961, mmu-miR-3064-5p, mmu-miR-129-1-3p, mmu-miR-3471, mmu-miR-741-3p, mmu-miR-882, mmu-miR-466f-5p, mmu-miR-1839-3p, mmu-miR-218-5p, mmu-miR-26a-5p, mmu-miR-1894-5p, mmu-miR-185-5p, mmu-miR-1929-5p, mmu-miR-466d-3p, mmu-miR-3072-3p, mmu-miR-362-3p, mmu-miR-302d-3p, mmu-miR-129-5p, mmu-miR-499-5p, mmu-miR-1198-5p, mmu-miR-143-5p, mmu-miR-450b-5p,
mmu-miR-194-5p, mmu-miR-132-3p, mmu-miR-374c-5p, mmu-miR-466f, mmu-miR-5123, mmu-miR-210-3p, mmu-miR-5113, mmu-miR-466c-5p, mmu-miR-875-3p, mmu-miR-3089-5p, mmu-miR-3572-3p, mmu-miR-677-5p, mmu-miR-124-3p, mmu-miR-34b-5p, mmu-miR-706, mmu-miR-1928, mmu-miR-146a-3p, mmu-miR-224-5p, mmu-miR-542-3p, mmu-miR-466a-5p, mmu-miR-34c-5p, mmu-miR-877-5p, mmu-miR-301b-3p, mmu-miR-136-5p, mmu-let-7g-5p,
mmu-miR-467e-5p, mmu-miR-680, mmu-miR-186-5p, mmu-miR-1954, mmu-miR-540-5p, mmu-miR-344d-3p, mmu-miR-2136, mmu-miR-141-3p, mmu-miR-467h, mmu-miR-1199-5p, mmu-miR-758-3p, mmu-miR-466n-3p, mmu-miR-202-3p, mmu-miR-1904, mmu-miR-877-3p, mmu-miR-1896, mmu-miR-17-5p, mmu-miR-669b-5p, mmu-miR-106a-5p, mmu-miR-3106-5p, mmu-miR-1897-5p, mmu-miR-466q, mmu-miR-466l-5p, mmu-miR-543-3p, mmu-miR-295-3p,
mmu-miR-804, mmu-miR-466i-3p, mmu-miR-665-3p, mmu-miR-3082-5p, mmu-miR-3076-3p, mmu-miR-466n-5p, mmu-miR-466d-5p, mmu-miR-126a-5p, mmu-miR-466j, mmu-miR-221-3p, mmu-miR-125b-2-3p, mmu-miR-20b-5p, mmu-miR-541-5p, mmu-miR-3470a, mmu-miR-466p-5p, mmu-miR-203-5p, mmu-miR-181a-5p, mmu-miR-377-3p, mmu-miR-3065-5p, mmu-miR-292a-5p, mmu-miR-200a-3p, mmu-miR-466o-3p, mmu-miR-192-5p, mmu-miR-216b-5p, mmu-miR-98-5p,
mmu-miR-362-5p, mmu-miR-1941-3p, mmu-miR-376c-3p, mmu-miR-694, mmu-miR-466a-3p, mmu-miR-340-5p, mmu-miR-1950, mmu-miR-17-3p, mmu-miR-466l-3p, mmu-miR-3102-3p, mmu-miR-1912-3p, mmu-miR-370-3p, mmu-miR-3963, mmu-miR-201-5p, mmu-miR-10b-5p, mmu-miR-3059-5p, mmu-miR-344e-3p, mmu-miR-467g, mmu-miR-690, mmu-miR-3110-5p, mmu-miR-216a-5p, mmu-miR-223-3p, mmu-miR-3103-3p, mmu-miR-5125, mmu-miR-495-3p,
mmu-miR-466e-3p, mmu-miR-759, mmu-miR-574-5p, mmu-miR-3085-3p, mmu-miR-29b-3p, mmu-miR-466e-5p, mmu-miR-434-3p, mmu-miR-3074-5p, mmu-miR-215-5p, mmu-miR-294-3p, mmu-miR-199b-3p, mmu-miR-302b-3p, mmu-miR-669n, mmu-miR-7b-5p, mmu-miR-138-5p, mmu-miR-511-3p, mmu-miR-876-5p, mmu-miR-211-5p, mmu-miR-23a-3p, mmu-miR-298-5p, mmu-miR-1960, mmu-miR-691, mmu-miR-139-5p, mmu-miR-539-3p, mmu-miR-3473a,
mmu-miR-669m-5p, mmu-miR-3473c, mmu-miR-9-5p, mmu-miR-466f-3p, mmu-miR-669m-3p, mmu-miR-5101, mmu-miR-2183, mmu-miR-222-3p, mmu-miR-291a-3p, mmu-miR-1298-5p, mmu-miR-16-5p, mmu-miR-126a-3p, mmu-miR-466k, mmu-miR-297b-5p, mmu-miR-1195, mmu-miR-1264-3p, mmu-miR-146b-5p, mmu-miR-381-3p, mmu-miR-466h-5p, mmu-miR-125a-5p, mmu-miR-124-5p, mmu-miR-5127, mmu-miR-190a-5p, mmu-let-7a-5p, mmu-miR-34b-3p,
mmu-let-7e-5p, mmu-miR-466o-5p, mmu-let-7d-5p, mmu-miR-5135, mmu-miR-339-5p, mmu-miR-675-3p, mmu-miR-19b-3p, mmu-miR-744-5p, mmu-miR-93-5p, mmu-miR-105, mmu-miR-1191a, mmu-miR-1187, mmu-miR-150-5p, mmu-miR-380-3p, mmu-miR-511-5p, mmu-miR-149-5p, mmu-let-7c-5p, mmu-miR-466m-5p, mmu-miR-297b-3p, mmu-miR-1971, mmu-miR-343, mmu-miR-21a-5p, mmu-miR-212-3p, mmu-miR-30e-5p, mmu-miR-128-3p,
mmu-miR-338-5p
